Organism: Bos taurus
Source: Gene Ontology annotations
Aspect: biological process
Evidence codes: IEA electronic annotation; ISS sequence or structural similarity

Genes annotated directly (2):
- EMP2 (epithelial membrane protein 2): involved in, ISS
- FLOT1 (flotillin 1): involved in, IEA

Further genes annotated to more specific terms (6):
PACSIN2, ILK, CAV2, IQGAP1, CAV1, CAV3

GO term: plasma membrane raft assembly
The aggregation, arrangement and bonding together of a set of components to form a plasma membrane raft.
Identifier: GO:0044854
Parent terms: is a membrane raft assembly; is a plasma membrane raft organization
Child terms with annotated genes: caveola assembly (7)
